Gene set: myc
Species: Homo sapiens
Database: Harmonizome dataset GeneRIF Biological Term Annotations
Description: v-myc avian myelocytomatosis viral oncogene homolog. The protein encoded by this gene is a multifunctional, nuclear phosphoprotein that plays a role in cell cycle progression, apoptosis and cellular transformation. It functions as a transcription factor that regulates transcription of specific target genes. Mutations, overexpression, rearrangement and translocation of this gene have been associated with a variety of hematopoietic tumors, leukemias and lymphomas, including Burkitt lymphoma. There is evidence to show that alternative translation initiations from an upstream, in-frame non-AUG (CUG) and a downstream AUG start site result in the production of two isoforms with distinct N-termini. The synthesis of non-AUG initiated protein is suppressed in Burkitt's lymphomas, suggesting its importance in the normal function of this gene. [provided by RefSeq, Jul 2008] (NCBI Entrez Gene Database, 4609)
Set type: biological term
Association: gene-biological term associations from literature-supported statements describing functions of genes
Measurement: association by literature curation

Genes (218):
CHEK1, KLF4, UTF1, PDGFRB, SOX2, FGFR1, SRSF1, STAT3, ROMO1, KAT5, KDM5B, BRCA1, MIR451A, WRN, MYC, MYCT1, STK38, EIF4E, LDHA, USP28, HDAC3, PLD1, RIOX2, REST, VEGFA,
CDK6, KAT2A, MAX, TIAL1, CKS1B, MIR28, AXIN2, CDX2, STAT5A, IL2RA, BCL6, MLANA, WNT1, PPP2R2B, KMT2A, TRPC4AP, PRDM1, MIR363, MIR148A, BCL2L1, EIF4B, TFAP2C, PRKCD, SPHK2, HUWE1,
CEBPE, TERT, MDM2, AURKA, E2F1, CCAT1, ZBTB17, ZBTB16, ITGB3, FOXO3, SIRT7, TOB2, MIR375, NOTCH1, JAG2, KLF5, TP63, MIR29A, MIR17HG, CD34, CCNB1, MIR378A, CDK2, DCN, SUPT3H,
KRAS, USP22, BMP7, MYBL2, RB1, FHIT, PIM2, MCL1, CUL7, CEBPA, TAF4B, FBXW7, NDRG2, ATAD2, CFLAR, MIR26A1, OTX2, NKX3-1, ERBB2, SIN3B, POU5F1, GSK3B, FBXO28, RUNX1, KDM4B,
MXD1, SERPINB3, THBS1, CDKN1B, MIRLET7C, CDK1, PAK2, MST1, H3-4, PPIB, AXIN1, CD33, MTOR, NMI, FLT4, MIR9-1, PROM1, DDHD2, YEATS4, BCL2, TGFA, ID2, PML, MET, HNF4A,
CDKN2A, PIM1, NFE2, KIT, RET, PEG10, EZH2, FGFR3, GLS, MIR23A, ABL1, TP53, EP300, HDAC1, HES1, TOPBP1, ITGA5, TAL1, MYCN, JAK2, ZNF703, MAFB, UBA2, NFKB1, TAF9,
MIR22, SDC4, HAVCR2, AR, TRRAP, PTEN, AKT1, EPC1, MTBP, HIF1A, CDH1, SP1, TGFB1, HNRNPD, ETV6, EGFR, BRD4, CIP2A, NDRG1, CHEK2, NOP53, MIR23B, SKP2, EPC2, PIK3CA,
CREB1, IRF4, SMARCA4, PRKACA, SMAD7, TTC5, SIRT1, HLX, DLX5, ATM, CCNT1, GNL3, PTPN6, EPHA2, HRAS, PSIP1, MXI1, BCL2L11, YWHAB, EP400, LDHB, CCND1, E2F2, SPI1, ZFP36,
ESR1, CDCA7, CTCF, CTNNB1, TCF7L2, MIR34A, GATA4, BMI1, SAE1, PVT1, YBX1, CXCR4, NUAK1, CDKN1A, EIF3H, RHOA, BTRC, CDK4
